Organism: Homo sapiens
Source: Harmonizome dataset HPO Gene-Disease Associations
Set type: phenotype
Association: gene-phenotype associations by mapping disease genes to disease phenotypes
Measurement: association by data aggregation

Genes (14):
- ABCG5 (ATP binding cassette subfamily G member 5)
- ABCG8 (ATP binding cassette subfamily G member 8)
- ACTN1 (actinin alpha 1)
- CD36 (CD36 molecule (CD36 blood group))
- FLNA (filamin A)
- GP1BA (glycoprotein Ib platelet subunit alpha)
- GP1BB (glycoprotein Ib platelet subunit beta)
- GP9 (glycoprotein IX platelet)
- ITGA2B (integrin subunit alpha 2b)
- ITGB3 (integrin subunit beta 3)
- LBR (lamin B receptor)
- MYH9 (myosin heavy chain 9)
- SC5D (sterol-C5-desaturase)
- SKIC3 (SKI3 subunit of superkiller complex)

Gene list: increased mean platelet volume
Average platelet volume above the upper limit of the normal reference interval. (Human Phenotype Ontology, HP_0011877)
Link: http://compbio.charite.de/hpoweb/showterm?id=HP:0011877
